Organism: Homo sapiens
Source: GenCC gene-disease validity submissions

Genes (1):
- IFIH1 (interferon induced with helicase C domain 1): strong (autosomal dominant, Labcorp Genetics (formerly Invitae)) PMID:25620204; strong (autosomal dominant, G2P) PMID:25620204 PMID:28319323

Disease: Singleton-Merten syndrome 1
Identifier: MONDO:0024535
